congenital merosin-deficient muscular dystrophy 1A
Drosophila melanogaster, Alliance of Genome Resources disease annotations

A congenital muscular dystrophy characterized by autosomal recessive inheritance of muscle weakness that is apparent at birth or in the first 6 months of life and frequent development of periventricular white matter abnormalities that has material basis in homozygous or compound heterozygous mutation in the LAMA2 gene on chromosome 6q22.

Identifier: DOID:0110636
Synonyms: CMD1A; congenital muscular dystrophy due to laminin alpha2 deficiency; LAMININ ALPHA 2-RELATED DYSTROPHY; MDC1A; merosin-deficient congenital muscular dystrophy; merosin-negative congenital muscular dystrophy
Parent terms: is a congenital muscular dystrophy; is a autosomal recessive disease
Evidence codes: IEA electronic annotation

Associated genes (1):
- wb (wing blister): implicated via orthology, IEA based on LAMA2 (Hsa), Lama2 (Mmu), lama2 (Dre)
